regulation of thyroid hormone mediated signaling pathway (GO:0002155)
Mus musculus, miEAA, GO Annotations indirect mature

microRNAs (8):
mmu-let-7b-5p mmu-miR-1264-3p mmu-miR-129-5p mmu-miR-15a-5p mmu-miR-340-5p mmu-miR-742-3p mmu-miR-7b-5p mmu-miR-9-5p
